Glucosidase unspecific (GAN)
Therapeutic Target Database, discontinued target



Drugs by highest clinical status
Discontinued in Phase 2: CASTANOSPERMINE (modulator)
